Organism: Mus musculus
Source: Alliance of Genome Resources disease annotations
Evidence codes: IEA electronic annotation

Associated genes (1):
- Dse (dermatan sulfate epimerase): implicated via orthology, IEA based on DSE (Hsa)

Disease: Ehlers-Danlos syndrome musculocontractural type 2
An Ehlers-Danlos syndrome that is characterized by progressive multisystem fragility-related manifestations, including joint dislocations and deformities; skin hyperextensibility, bruisability, and fragility, with recurrent large subcutaneous hematomas; cardiac valvular, respiratory, gastrointestinal, and ophthalmologic complications; and myopathy, featuring muscle hypoplasia, muscle weakness, and an abnormal muscle fiber pattern in histology in adulthood, resulting in gross motor developmental delay and that has material basis in homozygous mutation in the DSE gene on chromosome 6q22.
Identifier: DOID:0080737
Synonyms: DSE-RELATED CONDITION; EDSMC2
Parent terms: is a autosomal recessive disease; is a arthrogryposis multiplex congenita; is a clubfoot; is a Ehlers-Danlos syndrome; is a Adducted Thumbs Syndrome
